Organism: Caenorhabditis elegans
Source: Alliance of Genome Resources disease annotations
Evidence codes: IEA electronic annotation

Associated genes (1):
- tbb-4 (Tubulin beta-4 chain): implicated via orthology, IEA based on TUBB4B (Hsa), Tubb4b (Mmu)

Disease: Leber congenital amaurosis with early-onset deafness
A sensory system disease characterized by early-onset and severe photoreceptor and cochlear cell loss that has material basis in heterozygous mutation in the TUBB4B gene on chromosome 9q34.3.
Identifier: DOID:0112240
Synonyms: LCAEOD; TUBB4B-related condition; TUBB4B-RELATED DISORDERS
Parent terms: is a autosomal dominant disease; is a Leber congenital amaurosis
